spermatogenic failure 5
Xenopus tropicalis, Alliance of Genome Resources disease annotations

A spermatogenic failure that is characterized by autosomal recessive inheritance of large-headed, multiflagellar, polyploid spermatozoa that has material basis in mutation in the AURKC gene on chromosome 19q13.

Identifier: DOID:0070183
Synonyms: Infertility associated with multi-tailed spermatozoa and excessive deoxyribonucleic acid; infertility associated with multi-tailed spermatozoa and excessive DNA; infertility associated with multitailed spermatozoa and excessive DNA; macrocephalic sperm head syndrome; male infertility due to macrozoospermia; male infertility with large-headed, multiflagellar, polyploid spermatozoa
Parent terms: is a autosomal recessive disease; is a spermatogenic failure
Evidence codes: IEA electronic annotation

Associated genes (1):
- aurkb (aurora kinase B): implicated via orthology, IEA based on AURKC (Hsa)
